Organism: Mus musculus
Source: MSigDB 2026.2.Mm, GO biological process

Members (58):
- Mymx (myomixer, myoblast fusion factor)
- Igf1 (insulin-like growth factor 1)
- Xirp1 (xin actin-binding repeat containing 1)
- Mstn (myostatin)
- Gpx1 (glutathione peroxidase 1)
- Col6a1 (collagen, type VI, alpha 1)
- Wnt10b (WNT family member 10B)
- Akirin1 (akirin 1)
- Capn3 (calpain 3)
- Selenon (selenoprotein N)
- Wnt7a (WNT family member 7A)
- Hdgfl2 (HDGF like 2)
- Dag1 (dystroglycan 1)
- Cd9 (CD9 antigen)
- Stx11 (syntaxin 11)
- Large1 (LARGE xylosyl- and glucuronyltransferase 1)
- Kpna1 (karyopherin subunit alpha 1)
- Dmd (dystrophin, muscular dystrophy)
- Ifrd1 (interferon-related developmental regulator 1)
- Mir682 (microRNA 682)
- Myoz1 (myozenin 1)
- Abhd17a (abhydrolase domain containing 17A)
- Cflar (CASP8 and FADD-like apoptosis regulator)
- Mir489 (microRNA 489)
- Klf5 (Kruppel-like transcription factor 5)
- P2rx5 (purinergic receptor P2X, ligand-gated ion channel, 5)
- Ppard (peroxisome proliferator activator receptor delta)
- Dysf (dysferlin)
- Gja1 (gap junction protein, alpha 1)
- Mapk14 (mitogen-activated protein kinase 14)
- Bcl9 (B cell CLL/lymphoma 9)
- Hopx (HOP homeobox)
- Mymk (myomaker, myoblast fusion factor)
- Spaar (small regulatory polypeptide of amino acid response)
- Ptgfrn (prostaglandin F2 receptor negative regulator)
- Myf6 (myogenic factor 6)
- Dicer1 (dicer 1, ribonuclease type III)
- Synb (syncytin b)
- Anxa1 (annexin A1)
- Bin3 (bridging integrator 3)
- Nfix (nuclear factor I/X)
- Mir675 (microRNA 675)
- Gjd4 (gap junction protein, delta 4)
- Mcub (mitochondrial calcium uniporter dominant negative beta subunit)
- Cd36 (CD36 molecule)
- Cd81 (CD81 antigen)
- Fzd7 (frizzled class receptor 7)
- Plau (plasminogen activator, urokinase)
- B4galnt2 (beta-1,4-N-acetyl-galactosaminyl transferase 2)
- Pax7 (paired box 7)
- Tarbp2 (TARBP2, RISC loading complex RNA binding subunit)
- Myod1 (myogenic differentiation 1)
- Mapk1 (mitogen-activated protein kinase 1)
- Ezh2 (enhancer of zeste 2 polycomb repressive complex 2 subunit)
- Snhg15 (small nucleolar RNA host gene 15)
- Tmem182 (transmembrane protein 182)
- Fkrp (fukutin related protein)
- Sox15 (SRY (sex determining region Y)-box 15)

Set: GOBP_SKELETAL_MUSCLE_TISSUE_REGENERATION
skeletal muscle tissue regeneration
Exact source: GO:0043403
